# deoxyribose-phosphate aldolase activity

Organism: Escherichia coli K-12
Source: Gene Ontology annotations
Aspect: molecular function
Evidence codes: EXP inferred from experiment; IBA biological aspect of ancestor; IDA direct assay; IEA electronic annotation

Catalysis of the reaction: 2-deoxy-D-ribose 5-phosphate = D-glyceraldehyde 3-phosphate + acetaldehyde.

Genes annotated directly (1):
- deoC (deoxyribose-phosphate aldolase): enables, IDA PMID:11598300; EXP PMID:17905878; IDA PMID:6749498; IEA; 1 more

Identifier: GO:0004139
Parent terms: is a aldehyde-lyase activity
